GO term: neuron remodeling
Species: Macaca mulatta
Database: Gene Ontology annotations
Description: The developmentally regulated remodeling of neuronal projections such as pruning to eliminate the extra dendrites and axons projections set up in early stages of nervous system development.
Identifier: GO:0016322
Synonyms: neuron remodelling; neuronal remodeling
Parent terms: is a neuron maturation
Aspect: biological process
Evidence codes: IBA biological aspect of ancestor; IEA electronic annotation

Genes annotated directly (2):
- SCARF1 (scavenger receptor class F member 1): involved in, IBA; IEA
- ADGRB3 (adhesion G protein-coupled receptor B3): involved in, IBA

Genes annotated directly: involved in, IEA (5):
- ANKS1A (ankyrin repeat and sterile alpha motif domain containing 1A)
- C3 (complement C3)
- EDNRA (endothelin receptor type A)
- EPHA8 (EPH receptor A8)
- RND1 (Rho family GTPase 1)
